# protein autophosphorylation

Organism: Arabidopsis thaliana
Source: Gene Ontology annotations
Aspect: biological process
Evidence codes: HDA high-throughput direct assay; IDA direct assay; IMP mutant phenotype; ISS sequence or structural similarity; TAS traceable author statement

The phosphorylation by a protein of one or more of its own amino acid residues (cis-autophosphorylation), or residues on an identical protein (trans-autophosphorylation).

Genes annotated directly (115):
- AT1G01540 (Protein kinase superfamily protein): acts upstream of or within, HDA PMID:21477822
- AT5G24430 (Calcium-dependent protein kinase (CDPK) family protein): acts upstream of or within, HDA PMID:21477822
- CDPK1 (calcium-dependent protein kinase 1): acts upstream of or within, HDA PMID:21477822
- FC2: acts upstream of or within, HDA PMID:21477822
- AT1G16670 (Protein kinase superfamily protein): acts upstream of or within, HDA PMID:21477822
- CRK1 (CDPK-related kinase 1): involved in, IDA PMID:15196054
- MAPKKK16 (mitogen-activated protein kinase kinase kinase 16): acts upstream of or within, HDA PMID:21477822
- AME3 (Protein kinase superfamily protein): acts upstream of or within, HDA PMID:21477822
- AT5G25440 (Protein kinase superfamily protein): acts upstream of or within, IDA PMID:30947022
- AT4G03260 (Outer arm dynein light chain 1 protein): acts upstream of or within, HDA PMID:21477822
- CRY1 (cryptochrome 1): acts upstream of or within, IDA PMID:12846824 | involved in, IDA PMID:17073458
- CDPK6 (calcium-dependent protein kinase 6): acts upstream of or within, HDA PMID:21477822
- NP1 (NPK1-related protein kinase 1): acts upstream of or within, HDA PMID:21477822
- AT5G49760 (Leucine-rich repeat protein kinase family protein): acts upstream of or within, IDA PMID:32076270 | involved in, IDA PMID:32076270
- AT5G18910 (Protein kinase superfamily protein): acts upstream of or within, HDA PMID:21477822
- SNF4 (sucrose nonfermenting-like protein): acts upstream of or within, HDA PMID:21477822
- ALE2 (Protein kinase superfamily protein): acts upstream of or within, HDA PMID:21477822
- HT1 (Protein kinase superfamily protein): involved in, IDA PMID:16518390; IDA PMID:27694184; IDA PMID:27923039
- WNK4 (with no lysine (K) kinase 4): acts upstream of or within, HDA PMID:21477822
- AT5G60280 (Concanavalin A-like lectin protein kinase family protein): acts upstream of or within, IDA PMID:28722654
- CKI1: acts upstream of or within, HDA PMID:21477822
- PHOT1 (phototropin 1): acts upstream of or within, TAS PMID:12383086; IDA PMID:18378899
- PERK5 (Protein kinase superfamily protein): acts upstream of or within, HDA PMID:21477822
- CPK13 (calcium-dependent protein kinase 13): acts upstream of or within, HDA PMID:21477822
- AT2G31800 (Integrin-linked protein kinase family): acts upstream of or within, HDA PMID:21477822
- OST1 (Protein kinase superfamily protein): involved in, IDA PMID:22090030
- YAK1 (YAK1-like protein 1): acts upstream of or within, IDA PMID:26452715
- KIN11 (SNF1 kinase homolog 11): acts upstream of or within, IDA PMID:10220464
- PDK1 (3'-phosphoinositide-dependent protein kinase 1): acts upstream of or within, HDA PMID:21477822 | involved in, IDA PMID:15358101
- THE1 (protein kinase family protein): acts upstream of or within, IDA PMID:17540573
- ZIGA4 (ARF GAP-like zinc finger-containing protein ZIGA4): acts upstream of or within, HDA PMID:21477822
- ARR4 (response regulator 4): acts upstream of or within, HDA PMID:21477822
- MEE62 (Leucine-rich repeat protein kinase family protein): involved in, IDA PMID:14720124
- PERK1 (proline extensin-like receptor kinase 1): acts upstream of or within, HDA PMID:21477822
- AT1G68330 (membrane-associated kinase regulator): acts upstream of or within, HDA PMID:21477822
- ckl4 (casein kinase I-like 4): acts upstream of or within, HDA PMID:21477822
- AT4G10010 (Protein kinase superfamily protein): acts upstream of or within, HDA PMID:21477822
- CDKB2;2 (cyclin-dependent kinase B2;2): acts upstream of or within, HDA PMID:21477822
- CPK17 (calcium-dependent protein kinase 17): acts upstream of or within, HDA PMID:21477822
- PPK1 (putative protein kinase 1): acts upstream of or within, HDA PMID:21477822
- MPK12 (mitogen-activated protein kinase 12): involved in, IDA PMID:27923039
- MKK9 (MAP kinase kinase 9): acts upstream of or within, IDA PMID:18693252; HDA PMID:21477822
- WAKL2 (wall associated kinase-like 2): acts upstream of or within, HDA PMID:21477822
- RK1 (receptor kinase 1): acts upstream of or within, IDA PMID:18552232
- CKL6 (casein kinase I-like 6): acts upstream of or within, HDA PMID:21477822
- MEKK1 (MAPK/ERK kinase kinase 1): acts upstream of or within, HDA PMID:21477822
- AT5G38210 (Protein kinase family protein): acts upstream of or within, HDA PMID:21477822
- HLECRK (lectin-receptor kinase): involved in, IDA PMID:8637009
- SD2-5 (S-domain-2 5): acts upstream of or within, IDA PMID:18552232
- AT4G28650 (Leucine-rich repeat transmembrane protein kinase family protein): acts upstream of or within, IDA PMID:26863186
- BIN2 (Protein kinase superfamily protein): acts upstream of or within, HDA PMID:21477822
- SIK1 (Protein kinase superfamily protein): involved in, IDA PMID:30212650
- CSK (chloroplast sensor kinase): acts upstream of or within, IDA PMID:18632566
- PEPKR1 (phosphoenolpyruvate carboxylase-related kinase 1): acts upstream of or within, HDA PMID:21477822
- HAE (Leucine-rich receptor-like protein kinase family protein): acts upstream of or within, IDA PMID:18552232
- CDKB1;1 (cyclin-dependent kinase B1;1): acts upstream of or within, IDA PMID:34999895
- CTR1 (Protein kinase superfamily protein): acts upstream of or within, HDA PMID:21477822
- PHOT2 (phototropin 2): acts upstream of or within, TAS PMID:16150710
- AT3G61160 (Protein kinase superfamily protein): acts upstream of or within, HDA PMID:21477822
- LRR XI-23 (Leucine-rich receptor-like protein kinase family protein): acts upstream of or within, IDA PMID:18552232
- AT3G59110 (Protein kinase superfamily protein): acts upstream of or within, HDA PMID:21477822
- AT1G56720 (Protein kinase superfamily protein): acts upstream of or within, HDA PMID:21477822
- AT5G65530 (Protein kinase superfamily protein): acts upstream of or within, HDA PMID:21477822
- AT2G43850 (Integrin-linked protein kinase family): acts upstream of or within, HDA PMID:21477822
- CERK1 (chitin elicitor receptor kinase 1): involved in, IDA PMID:18042724; IDA PMID:19951949; IDA PMID:20610395
- AT4G05150 (Octicosapeptide/Phox/Bem1p family protein): acts upstream of or within, HDA PMID:21477822
- CDPK2 (calcium-dependent protein kinase 2): acts upstream of or within, HDA PMID:21477822
- AT2G40120 (Protein kinase superfamily protein): acts upstream of or within, HDA PMID:21477822
- MAPKKK6 (mitogen-activated protein kinase kinase kinase 6): involved in, ISS
- AT4G13000 (AGC (cAMP-dependent, cGMP-dependent and protein kinase C) kinase family protein): acts upstream of or within, HDA PMID:21477822
- NP3 (NPK1-related protein kinase 3): acts upstream of or within, HDA PMID:21477822
- FER (Malectin/receptor-like protein kinase family protein): acts upstream of or within, IDA PMID:17673660
- CIPK8 (CBL-interacting protein kinase 8): acts upstream of or within, HDA PMID:21477822
- MAPKKK14 (mitogen-activated protein kinase kinase kinase 14): acts upstream of or within, HDA PMID:21477822
- BIK1 (botrytis-induced kinase1): acts upstream of or within, IDA PMID:16339855
- SERK1 (somatic embryogenesis receptor-like kinase 1): acts upstream of or within, TAS PMID:15592873
- AT3G17850 (Protein kinase superfamily protein): acts upstream of or within, HDA PMID:21477822
- PSEUDOSRKA (miscRNA): involved in, ISS
- WNK8 (with no lysine (K) kinase 8): acts upstream of or within, IDA PMID:16427632
- SK13: acts upstream of or within, HDA PMID:21477822
- AT3G13690 (kinase with adenine nucleotide alpha hydrolases-like domain-containing protein): acts upstream of or within, HDA PMID:21477822
- EMB1290 (cysteine-rich receptor-like protein kinase 17): acts upstream of or within, IDA PMID:18552232
- PI4K GAMMA 7 (phosphoinositide 4-kinase gamma 7): involved in, IDA PMID:17880284
- SK32 (shaggy-like protein kinase 32): acts upstream of or within, HDA PMID:21477822
- PIRL3 (plant intracellular ras group-related LRR 3): acts upstream of or within, HDA PMID:21477822
- GRIK1 (geminivirus rep interacting kinase 1): involved in, IDA PMID:12172024; IDA PMID:20164192
- CRK2 (cysteine-rich RLK (RECEPTOR-like protein kinase) 2): acts upstream of or within, HDA PMID:21477822 | involved in, IDA PMID:31118265
- PDK (pyruvate dehydrogenase kinase): involved in, IDA PMID:10861228
- PBS1 (Protein kinase superfamily protein): acts upstream of or within, IDA PMID:17277084
- MAPKKK7 (mitogen-activated protein kinase kinase kinase 7): involved in, ISS
- AT4G02630 (Protein kinase superfamily protein): acts upstream of or within, HDA PMID:21477822
- AT3G20200 (kinase with adenine nucleotide alpha hydrolases-like domain-containing protein): acts upstream of or within, HDA PMID:21477822
- RK2 (receptor kinase 2): acts upstream of or within, IDA PMID:18552232
- PWD: acts upstream of or within, IDA PMID:15686522
- AT4G13160 (zein-binding protein (Protein of unknown function, DUF593)): acts upstream of or within, HDA PMID:21477822
- MAPKKK5 (mitogen-activated protein kinase kinase kinase 5): acts upstream of or within, HDA PMID:21477822
- AT3G45410 (Concanavalin A-like lectin protein kinase family protein): involved in, IDA PMID:15067507
- SD1-29 (S-domain-1 29): acts upstream of or within, IDA PMID:18552232 | involved in, IDA PMID:31922267
- AT1G67580 (Protein kinase superfamily protein): involved in, IDA PMID:34999895
- SD1-13 (S-domain-1 13): acts upstream of or within, IDA PMID:18552232 | involved in, IDA PMID:19071125
- CPK6 (Calcium-dependent protein kinase family protein): acts upstream of or within, HDA PMID:21477822
- IRE1A (Endoribonuclease/protein kinase IRE1-like protein): involved in, IMP PMID:11706177; IMP PMID:12020828
- GSK1 (GSK3/SHAGGY-like protein kinase 1): acts upstream of or within, HDA PMID:21477822
- CPK1 (calcium dependent protein kinase 1): acts upstream of or within, HDA PMID:21477822; IDA PMID:32111670
- MAPKKK20 (mitogen-activated protein kinase kinase kinase 20): acts upstream of or within, IDA PMID:28848569
- PI4K GAMMA 4 (phosphoinositide 4-kinase gamma 4): involved in, IDA PMID:17880284
- AT2G01210 (Leucine-rich repeat protein kinase family protein): acts upstream of or within, IDA PMID:27014878 | involved in, IMP PMID:27014878
- AT4G16970 (Protein kinase superfamily protein): acts upstream of or within, HDA PMID:21477822
- ATSK12 (Protein kinase superfamily protein): acts upstream of or within, HDA PMID:21477822
- AT1G11440 (uncharacterized protein): acts upstream of or within, HDA PMID:21477822
- EDR1 (Protein kinase superfamily protein): acts upstream of or within, IDA PMID:12492839
- MPK17 (MAP kinase 17): acts upstream of or within, HDA PMID:21477822
- EMS1 (Leucine-rich repeat transmembrane protein kinase): acts upstream of or within, IDA PMID:27920157
- MAPKKK18 (mitogen-activated protein kinase kinase kinase 18): involved in, IDA PMID:25680457
- CRK3: involved in, IDA; IDA PMID:17978582

Shown not to apply (1):
- CRY2 (cryptochrome 2): involved in, IDA PMID:17073458

Further genes annotated to more specific terms (2):
- CLV1 (Leucine-rich receptor-like protein kinase family protein)
- UCN (Protein kinase superfamily protein)

Identifier: GO:0046777
Synonyms: protein amino acid autophosphorylation
Parent terms: is a protein phosphorylation
Child terms with annotated genes: peptidyl-serine autophosphorylation (1); protein trans-autophosphorylation (1)
